# EZH2

Organism: Homo sapiens
Source: Harmonizome dataset ChEA Transcription Factor Targets
Set type: transcription factor
Association: target gene-transcription factor associations from low-throughput or high-throughput transcription factor functional studies
Measurement: association by data aggregation

enhancer of zeste 2 polycomb repressive complex 2 subunit. This gene encodes a member of the Polycomb-group (PcG) family. PcG family members form multimeric protein complexes, which are involved in maintaining the transcriptional repressive state of genes over successive cell generations. This protein associates with the embryonic ectoderm development protein, the VAV1 oncoprotein, and the X-linked nuclear protein. This protein may play a role in the hematopoietic and central nervous systems. Multiple alternatively splcied transcript variants encoding distinct isoforms have been identified for this gene. [provided by RefSeq, Feb 2011] (NCBI Entrez Gene Database, 2146)

Genes (1940):
NOTCH1, CNPPD1, HOXA9, HEG1, DIO3, ARHGAP22, RIPPLY2, TNS2, CAPN2, PRSS23, PISD, ENTHD1, EYA4, RIPPLY3, MEOX2, HSPA2, SOX1, TBX18, KBTBD12, GFI1, OSR1, FST, NRCAM, KIF26B, NKX6-2,
ARHGEF17, AR, FGF5, GFRA2, LHX9, ITPKB, MIR5100, NOP2, PRICKLE1, SLC43A1, PGR, VWC2, FBXL9P, FOXF1, CRYBA2, KIN, DLX1, COL5A1, CACNA1G, RHOBTB1, LRRC26, LAMC1, KCNK12, HOXC4, FLNC,
MN1, NOG, GRIK3, EPHA10, RELN, NAALADL1, DMBX1, RRP12, DOP1B, LZTR1, SECISBP2L, ASH1L, MYOM2, EPHA6, TFAP2C, BYSL, TTC28, BACE2, RRAGD, RAB11FIP3, NOL4, VPS18, FBN1, BHLHA9, IGSF21,
RETSAT, ITGB4, PRSS21, PSD, PRIM1, GAD1, HS3ST3B1, VSTM2A, IL6R, HOXA13, AICDA, PDLIM2, SHISA6, TEAD3, CYP27B1, MYRIP, APOBEC4, LRSAM1, LHX3, FAT4, TAF5, PDAP1, VWA2, ADAMTS8, RDH5,
CHST2, HOXB9, RMND5B, ZNF579, ZC3H7A, HNF1B, HS3ST2, MTRR, FGF8, TMEM229A, SRGAP3, ARG2, TTBK1, PABPC4, BARX2, MYO1C, NIPAL4, SP9, MYO7B, LMNB2, PPP1R3B, SLC9A5, XKR7, PLXNC1, IRF5,
PAX8, ABCA2, PRKACA, BMP7, C12orf56, RUNX1, IGDCC3, CYP24A1, VARS2, SLIT2, RTN1, RASGRP2, XRCC5, ALDH1A2, TTLL12, MYO10, TGFB1, NEXN, C1QL4, DBX1, CCDC30, KIF20A, MED15, UBQLN4, DENND11,
KIF13A, STK32A, GOLIM4, CYP26A1, CDCA4, FZD1, SEL1L3, COCH, LAMP5, RFX4, AQP5, KCNMA1, SOS1, GATA4, PPP3CA, ATP1A3, RASSF2, ABCA3, NCAM1, RELB, HOXC10, RAD23B, GGN, CCNF, SLC24A2,
DGKG, DPYSL4, HDGFL3, EN2, TBC1D14, CLSTN2, SLC32A1, ICMT, OR10K2, INSL3, TBX21, STK39, DLL4, MIXL1, SLC9C1, AP4S1, LBX1, TFEB, PDE10A, NPAS4, CLIC6, CAMTA1, BDH2, LHX4, LBH,
ACHE, EPHX4, PLEC, TRIM50, PLLP, GCGR, YWHAG, LITAF, NUAK1, SH3RF3, ZFPM1, FZD8, MICALL2, HOXB8, LRMDA, CBFA2T3, KLRG2, NKX2-5, WNT10A, CTNNA3, LHFPL3, PHLDB1, CSGALNACT1, B4GALNT1, CSMD1,
RRP1B, BRSK2, FBXL21P, ADAMTS19, BCL6, MITF, SLC6A20, GPC1, CCS, MCM3AP, HMX3, NINJ2, NKX1-2, NRK, SCFD2, PLXNA4, ESX1, TES, LRRC7, LHX1, DLX2, TLX2, AFAP1, UNC5A, TBC1D1,
DGAT1, CELF4, PXDC1, SHANK3, ALDH1A3, NCEH1, PROC, ALG12, CHST15, KCTD1, SOX2, SFRP2, SLC4A4, PPME1, WNK4, NEGR1, HS3ST3A1, ADCY8, MLLT3, FBXO25, BHLHE22, AFF3, ADAM33, PTPRM, CHST7,
EXTL1, TSHZ3, MTERF1, MSH5, SSTR1, RAB20, GRIK4, PTPRT, FRAS1, FADS2, LYN, FAM110C, TIFA, MESP1, CHD3, HOXA5, PLXNB2, DIP2A, CHST12, GREB1, DCAF5, KCNA6, SSBP2, ID4, SCUBE2,
PITX3, ELOVL4, ABTB3, CCR10, ABHD15, STN1, PPP6R2, EVX1, STRIP2, ABHD17A, CACNA2D2, HOXA2, IRX1, NRP2, HLA-A, TLX1, AHSG, FAM217B, ADCY5, DIRAS1, MTSS1, HAND1, JUN, GAS2L2, SNTG1,
PRPH, CSF2RA, COL12A1, NIN, KCNC2, NBR1, FJX1, PRSS3, IRX5, PTF1A, SYCE3, WARS1, DCBLD1, CNTNAP1, NHLH2, SUPT6H, HECTD2, GATA5, KIF17, WBP2, ZFPM2, GIT1, PTPRZ1, KCNA1, TEX35,
SGPP2, CCDC187, SEZ6, PFDN4, GP1BB, VSX2, SORCS3, TTC7A, ADAMTS15, SPON1, DDX23, FGF16, SEMA5B, CECR2, LRRC24, BSG, SRMS, LRAT, DRGX, TRIOBP, LTK, NFIC, BLTP3B, FOXN4, BARHL2,
THADA, PNPLA7, ZHX1, ATP8B1, PRIMA1, EPHX3, THAP1, ZNF536, HAPLN4, C12orf43, CDK8, BMP6, PGBD5, OVOL1, LOX, DNAH2, VGF, C1QL3, ZIC5, CDK14, SHH, PCOLCE, DMRT2, DUOX2, PHTF2,
GPC6, LTBP2, DHRS3, ZZEF1, RGS7BP, ZBTB46, GBX1, NEUROG3, ABLIM2, ESRP1, KAZALD1, GLIS1, PEBP4, CTIF, CDX2, F12, ZNF280D, KCNK4, KCNJ9, UNC13D, APOA1, ADCY9, C3orf70, CPSF4, CILP2,
PTPRJ, HTRA4, ZHX2, CRISPLD2, NES, ADRA1D, MDGA2, LARP1B, CLCC1, CHRNA5, ESPN, IRF8, VAX2, DUSP4, FAM181B, LMF1, SRP68, PRDM12, MGLL, ST8SIA2, PARP12, LPAR5, TET3, TROAP, GNAL,
MAPK9, DGKI, OTX1, PTPN5, MAPKAPK5, PRAG1, CERS1, ID3, GNG7, CLCF1, APLN, HGS, GDF6, STK32C, KITLG, RAB6B, SGSM3, CLSTN1, SYT6, NTRK1, RIPK4, NISCH, SLC7A8, B4GALT7, HTR1A,
AMER2, TRIO, SLC9A2, RBFOX1, TMEM215, SHISA2, LRP1, ADGRD1, CXCR4, FAM43A, SP8, IER5, ST6GALNAC6, LRRK1, PROSER1, GFOD1, NCOR2, HECTD4, FBXL20, SHQ1, HOXB4, PROM1, EPHA5, TOX, RAD23A,
ATOH1, LHX5, ITGA8, GPRIN2, FOXB1, SLC24A4, MCM2, APOF, AOC2, LPAR3, TRAF4, HLX, OSR2, RASL10A, GPR150, WNT10B, PVALB, CEP131, BMP2, DKK2, MIDN, PHLPP2, MAB21L1, DLK2, CCNT1,
ATXN1, COL4A2, FOXF2, OLFM2, FOXP2, CCDC85C, NCAM2, PROK2, DMRT1, DIPK1C, ESR2, ACP7, HSF4, MAFB, KIF26A, TNXB, LYPD1, PTPN14, HPCAL4, TAF8, PTHLH, AOX1, JPH1, MYBBP1A, KCNK15,
SVEP1, ASTN2, LRP2, CARMIL2, JAK3, SMARCD3, DUSP5, FBXO32, KIF21A, CDK5R2, APOA4, FGFR3, EMX1, DENND3, HES2, DDX3X, PRAP1, TPM1, LGR5, SFI1, KMT5A, SMOC2, CYP1B1, CPEB1, MFSD2A,
CMKLR2, GRIN2C, MAP3K21, HOXC9, PHACTR2, SEPTIN5, PAX3, ADRA2B, EFNA5, GATA3, DUSP2, UST, FES, DOCK1, DMRTA2, ADRB1, ADAMTS3, EN1, EGFLAM, BARX1, IRX3, CACNA1A, DGAT2, DST, TMEM270,
MAT2A, DOT1L, SAP30BP, NELL1, IRS1, SFSWAP, ESRRB, RCSD1, MROH1, NIBAN2, PARP8, COL25A1, ZCWPW1, SCN4B, TOP1MT, PKDCC, TGFBR3, PAG1, FLT1, AEBP1, IRS4, FOXD2, IGF2BP2, LATS2, STIL,
CDKN2C, BCL2L11, ANO1, CLDN11, PODXL, KIF21B, ZBTB7C, POU4F3, CDH4, GPRC5C, ADAMTS7, PTGER4, RASA3, BMP4, APP, DNMT3B, FOXD3, NRG2, GRK5, CALHM1, NLRP5, FGD2, PPARGC1B, CCDC102A, SLC6A5,
GDNF, CEP170B, CLDN23, HOXD10, EPHB1, SIRPA, TAFA5, FAM114A1, ADAMTS1, CDH3, SEMA4D, SLC12A3, DDR1, INSM2, TBX20, SHC3, SETD7, TRIB2, ITPR3, WIPF1, CCBE1, CDK5RAP2, LIPG, JAG1, STXBP6,
FLT3, FUT4, ECEL1, PITX1, MIAT, HR, SOX4, FHDC1, HIC1, NKD1, PROKR2, TBX1, KCND3, ADCY6, ONECUT1, NPAS1, HOXC12, LIFR, CASKIN1, ALX4, KLHL14, SNTB1, FSTL3, TFAP2A, SACK1H,
FBXO17, UNC5B, C9orf50, FADS3, BACH2, IGSF23, CIMAP1B, LGR6, ACVRL1, MYH8, SLC4A1, NFIA, FSTL4, PTRH2, KCNIP1, HOXD13, DNMT3A, HAND2, ANKS1A, NSF, DHH, ARHGEF28, OLIG2, FGF3, CRTAC1,
TMEM132A, AFG3L2, GPR173, PKP4, ACKR1, AMH, COXFA4L2, WNT1, IRX4, EBF3, ADGRL3, ZNF408, NELL2, EVA1A, MC4R, PSMB9, SHOX2, NMNAT2, PRR15L, IBA57, SMAD6, ADGRB1, ADORA1, ASAP1, PRKCH,
EFR3B, JAZF1, NPAS3, CRTC3, FEV, NRXN2, SPOCK3, TESC, JADE2, MECOM, TRIL, KCNK13, RNF8, FBXL19, SOX17, TEX2, HOXD12, CACNB3, LRFN5, LYPD6B, SERINC5, FKBP8, DPY19L3, CACNB2, GJC2,
NR2E1, PITX2, TMEM267, RGL3, TMEM163, PRKAR1B, JARID2, GPAT3, MAST1, PKP1, MYO9B, ZIC1, POU3F2, NLRP6, EMILIN3, GDF15, PDGFRA, TULP4, TFAP4, SIM2, LGALS7, CDC42EP1, HS6ST2, NEFM, HOMER2,
PPP1R8, HGH1, DLX5, PDE4A, CYP2U1, CNGB1, POLR1E, HKDC1, FGFR2, EMX2, CRCP, JPH3, P2RY1, CITED4, GATA6, SPACA1, HPSE, FAM78A, ZNF521, SOX8, DACH1, SLC2A7, WNT7A, ST8SIA1, BCAN,
GPRC5B, FOXQ1, COL26A1, CDS1, CXCL14, EFNA3, SHC4, HMX2, BCOR, DMRT3, CHGB, DHODH, PPM1E, FOXD4, NR5A1, HEATR3, NPR3, SERTM1, PODNL1, PTPN18, SOX11, PLEKHA2, PCDH8, CELSR1, CBLN1,
WFIKKN1, USP44, GALNT9, LRRC10B, LHX6, CA2, SRSF10, MEIS1, PPP1R13B, ASB8, CD244, RAX, GRAMD1B, UNC5D, PCDH1, SMARCA2, TMEM121B, TLE5, SOX13, NEUROG2, RTN4RL2, MCAM, INA, EFCC1, SLC1A2,
OTX2-AS1, PBX3, PDE4C, RARA, TIGD5, MMP16, LLGL1, INSM1, CRB3, HLA-DQB1, SGPP1, GALNT3, TLL1, KCTD20, HOXB3, SLC7A14, TNRC18, TNPO2, KL, CORO1C, ADRA1A, ABCA4, TDRP, ELFN2, MNX1,
KCNK2, DLGAP2, TSPEAR, PAX5, LLGL2, OLIG3, IGF2BP1, SLC2A10, KCNH3, NBL1, DZIP1L, DAP, PKNOX2, CEP350, ASCL2, HTR1B, IGF2, SAMD4A, TRIM47, SCO2, ZNF423, RNA45S5, GPR176, SH3PXD2A, FLNB,
RGS17, C1QL2, MYH10, GRAP, PRR15, GAS6, RGS6, NRP1, MIGA1, COL23A1, TGM7, STRADB, SORBS1, KCNS3, SBF1, JAKMIP1, VCAN, HENMT1, PRDM14, LPGAT1, CCR9, KCNG3, NLRP4, ZBTB16, IHH,
HOXC8, CAMK1D, AUTS2, BCORL1, GRB14, MAFA, STAC2, TFAP2E, RAPGEF3, TACO1, LRRN2, GFRA1, LMTK3, SEZ6L, TMEM179, FOXL2, KCNK1, SYPL2, NFIL3, ARHGEF40, SLC16A2, MSX2, GNAS, LTBP1, COMP,
ASCL1, PROX1, DLL1, NECAB2, NKX2-3, CACNA1B, PDGFB, HCN4, CAMK2D, HOXD3, CDKN2A, SFMBT2, ACVR1B, ITPKA, FLYWCH1, MKX, MOGS, EFS, PAQR9, ATP2B3, SALL3, HS3ST6, AIF1L, RGMA, FBN2,
CD83, SNORD37, UNCX, PRKCB, WT1, ERCC4, CCPG1, L3MBTL3, SEC24D, WNT2B, B3GNT8, ANKS1B, SPATS2L, HIVEP2, KCNC4, FAM171B, EFNB2, CDC42BPB, HSPA5, FRZB, HOXA6, KCTD12, PLCB2, DHX37, GPR88,
CAVIN1, ASAP3, QRICH2, PICK1, TFCP2, ZDHHC14, EBF2, NOTUM, STK40, RUMY1, GRIK1, MAF, HMGA2, NSG1, NR4A2, NKX3-1, RADIL, BHLHE40, PDE3A, SRRM3, P4HA2, LMO2, RTN4R, TP73, MGAT5B,
ASAH1, CDH22, NPHS2, SCRT1, KIAA1549L, CTDSPL, SHB, AGPAT1, TBX15, UBE2Q2, VIPR2, SATB2, S1PR5, VSTM2B, TMEM132D, RFTN1, ADAMTS5, GFRA4, MRPS18B, HIP1, SLC6A4, RNF220, HES6, SIX2, MCIDAS,
DIRAS2, SLC45A3, LRRN4, NCALD, ADAM12, LBX2, ADCY1, NTNG1, MEGF11, CDH11, CCNO, BMP3, ADGRB2, SYBU, MLXIPL, ENPP1, NFASC, TLX3, LTB4R2, NDNF, TMEM108, SKIDA1, SLC11A2, RAC2, OTP,
HOXD8, NKX2-4, SLC52A2, KLHDC8A, CASP7, CALCR, WDR86, PREX1, LEMD1, ZFHX4, DDX27, ZNF385A, RASSF10, RAP1GAP, EMID1, WNT9B, COMMD3, ALOX12, LAMB2, NRG3, PCK2, NKX3-2, BMPER, RTBDN, FBXL18,
TULP1, PLXND1, HOXC6, CHADL, TBKBP1, ATCAY, TRIM71, NPY, SOX21, GPR27, NPFFR2, EDN1, SLC30A10, CCDC177, STXBP1, CPED1, TGFB2, TNFSF9, APPBP2, CBX8, PPP2R5D, ABTB2, HOXC5, COLEC12, GAD2,
CDKN1C, POLR3A, FOXE1, DRC4, GPM6B, PHOX2A, ZC3HAV1, CAMK2N1, FARP1, RASAL3, GALR2, CDH20, SCARF2, LRRC8C, ARHGAP20, HOXB2, TTC16, GDF7, SOWAHA, MIR9-3, TBC1D4, HNRNPM, FOXRED2, NAGS, ELP6,
LRATD1, ANKRD34A, GGA1, TFAP2B, CRHR1, WDR13, ANXA2, CHST8, SALL4, HS3ST5, PHOX2B, PLAAT5, UGT1A1, HAS2, MYH9, FOXA1, GRB10, GALNT12, MDGA1, VGLL2, IGFBPL1, FGF4, TNFAIP2, SLC25A51, NKX2-6,
TENM4, ZNF467, EIF3D, ARHGAP45, FGF20, COL4A1, NCS1, SHROOM1, IL1RAPL1, BMI1, SCN7A, CHAT, RAB3A, KREMEN2, ZFYVE28, GSC, ADAM11, CACNA1E, SEC14L1, LY6H, ADPRS, MPST, RGS10, GAS1, PAX6,
SMO, WNT5A, FOXC2, SLC38A6, CA7, HES7, ANKRD33B, EP300, SYNM, RIMS4, SLC18A3, TMEM132E, COL6A3, PAX1, LRRC3C, HCN2, TCHH, OLIG1, ONECUT3, FADS6, ANKRD63, PUS7L, TMEM181, TMBIM6, FAM149B1,
EPB41L2, COL13A1, MAPK6, GALNT17, INKA1, KCNJ6, STK10, SQSTM1, EPHA4, GRM1, SLIT3, SCN5A, PLEKHH3, SVOP, PRR18, TCF7L1, ARID3C, ARID1B, RTN4RL1, SNPH, FLI1, TEX26, MGAT4B, OASL, SOX14,
SOX3, EPPK1, PRPF8, HOXA11, CPSF1, TSPAN5, BCL7A, KIF1A, ARPC1B, EPHA7, COLGALT2, CRYBG3, DPYSL5, CHRM3, LRIG1, OTOP1, HHIPL1, FGF12, CENPE, ARHGEF26, PXT1, SNAP25, SHE, ATOH8, GALNT14,
ANKRD34B, GRP, ETS1, HRH3, SFRP1, TBR1, GADD45G, HOXB1, DUS3L, RBFOX3, RHBDL3, EOMES, HS6ST3, EGR3, VEGFA, PDE8A, SP5, TG, CD160, IRX2, OXTR, MAPT, IGFBP5, CALN1, PPHLN1,
ZFTRAF1, MED16, RARG, LIMA1, PRLHR, HTR7, KALRN, MYB, PLAU, TPGS1, HOXC13, CHRD, AIMP1, TP53I11, TBX4, SPOCK1, CD5, G3BP1, ZNF213, NTRK2, OCLN, NLRP11, TUBGCP4, SPHK1, CDH8,
KCNQ2, TEX14, ZNF503, EMILIN2, CHSY3, FZD2, ST3GAL1, VWA5B2, MMP27, SRD5A2, SLC35D3, ARHGAP10, VAX1, SKOR1, JADE1, LMTK1, PRKG1, FOXC1, DCAF15, GLIS3, NXPH1, NR2F2, HTR6, DENND6A, SPPL2B,
WDR33, TTLL6, CHL1, GAB2, RIMS2, GRIN2B, CTNNB1, SIX3, PTX4, GPC3, CD24, PRR14L, PCDH17, FAM163A, EFHD1, WNK2, AQP3, TRPC3, CPEB2, ALDH1L1, NFATC1, DLX3, THOP1, BICC1, SNAP91,
TBX2, CACNG4, RAB5IF, LPL, DGCR2, RASGRF1, FOXL1, B3GNT6, TFAP2D, GRHL2, C1orf115, RPH3AL, FOXB2, CADM2, CLCN2, PAX9, ASIC2, TUBG2, WNT6, AP3D1, RGS20, MTHFD2L, FLNA, MPP3, LEF1,
NFIX, LCN9, UGGT2, RSPO2, SOCS7, KCNA2, EBF4, SFXN3, CABLES1, GPAA1, RIPK2, SEMA5A, DUOXA2, GRIN1, PHF21B, SOX7, KLHDC1, LHX8, MAPK12, KCNK9, CXCL12, TRMT1, ATP5F1C, MMP15, CASZ1,
CACNG2, SHISA8, PCDH18, CTDSPL2, GOLGA7B, PLEKHO1, CERK, MAP3K2, DSCAML1, POU3F1, CLIP1, NALF2, CDC50B, TMEM178A, CYP19A1, HMX1, HEY1, ACTN3, PHC3, RPS6KL1, BMP1, FZD10, SCRIB, SYT2, NTRK3,
RNF38, LHX2, DISC1, SOX18, KCNQ1, NKX2-2, INTS7, FOSL2, CA4, SIX1, ITLN1, DCLK2, SOST, MISP, ZIC2, NRN1, SOX5, DNAH17, PPARA, LONRF3, GABRA1, BIN1, STRN, PSTPIP2, FGF9,
ZBTB24, BAG6, SETX, GSX1, ADRA2A, GABBR2, FOXO6, HOXA3, FBXO2, PPP2R2C, PRDM6, SLC22A23, SEMA6A, CHRAC1, PRKCE, HRK, UNC5C, C11orf96, CR2, ACAN, PRKAG2, KDM2A, CRABP1, NRGN, DNAH10,
BRD8, TLCD4, RREB1, CAMK4, HOXB5, LIN28A, SEMA6B, SOCS1, PRRX1, NPTX1, HOXA7, TRERF1, TMTC1, GAREM1, PER2, PRDM13, FAM43B, SPSB1, PNISR, DPP10, VWF, DOC2B, ANTXR2, CMAHP, LRRC75B,
TNS1, BOC, WNT3, SIX6, ALX3, PTGER3, FNDC3B, SDC1, TNRC6C, NPR1, MLEC, CNN2, PAX2, EVX2, WRAP73, DUOXA1, KIRREL3, PRDM16, GATA2, ZNF839, RGS9BP, GALNT6, LIN7A, TXNRD1, PPP1R1B,
B3GAT2, GBX2, CADM3, MATN4, DNAJA4, NKX2-8, OTX2, NCAN, WNT7B, SCRT2, HOXB7, KCNG1, FIBCD1, HTRA1, FXYD1, MAP4K3, DGKA, VASH2, HOXB6, NEFL, TACSTD2, UCN, IGF2BP3, SOWAHB, PTPRU,
ALPL, P3H1, SNORA17B, PPM1H, BHLHE41, RSPO1, PITPNM3, DUSP26, CACNA1H, CLDN3, CITED1, SOAT2, PIK3C2G, PER1, TBXT, WNT11, GALR3, SLC16A9, C11orf87, MYCL, KDR, UBAP2, NR4A1, LRRTM1, TM7SF2,
ITGB1, TTC9B, RIOK3, EVA1C, WWP2, POPDC3, FFAR4, MSC, FOXA2, CCNJL, KDM6B, GPN3, PENK, LMF2, GRM7, SLC5A1, ARHGAP27, BCL11A, NCLN, HELT, STXBP5, INKA2, PANX2, ATP11A, PAPPA,
ADRA2C, RAI1, TSC22D3, WNT9A, VLDLR, TMCC3, AK5, TRIM67, ERCC8, GHSR, NKX6-1, PRKG2, HOXC11, KCTD8, ELP1, SEMA3F, BNC1, EGLN1, PPM1M, MYO5B, SIDT1, CACHD1, MAPKAPK3, FOXE3, SPATA13,
RRP7A, ATP5MC2, GPR50, SIAH2, CAMKK1, ADAD2, GRIN3B, WNT3A, FLRT2, IKZF3, NT5E, GLI1, C1QL1, TERB1, FGF19, NGEF, GSC2, NPNT, ZNF319, MEGF8, SLC9A3, DISP2, EDIL3, FHOD1, ACOX1,
RASL10B, CTNND2, ADGRA2, ASPNAT, DPF3, SHCBP1L, CNIH3, ARSI, TMEM151B, WBP1L, METRNL, ARHGAP4, FILIP1L, SYNJ2, NEUROD2, GRID1, TWIST2, LMX1B, DLK1, AVPR1A, PAX7, TWF1, MEF2D, BAHD1, MICU2,
ACTA1, INHBB, POU3F3, FOXG1, SCYL1, E2F3, FDPS, VPS37B, SLC39A8, PLK5, TRIM9, PCDH11X, STAU2, IL23A, TRRAP, EBF1, GAK, B4GALNT2, SOX9, CGAS, DDX54, RCC1, FAM131B, MCTS2, GSX2,
SHISA3, HOXB13, AJM1, KLF10, KCNJ4, MED13L, SENP1, ZNRF2, A4GALT, BCL2, HCRTR1, SYT16, THBD, PCDH10, OVOL2, BANF2, HOXD11, DEPTOR, AAAS, GABBR1, FBRSL1, LETM1, SYT12, KRT83, CTNNBIP1,
NDUFS7, COL15A1, RND1, CACNB4, NPAS2, PAK6, SCARB1, EGLN3, EIF4G3, GRM8, NR2F1, LONP1, ST8SIA6, NPR2, FAM229A, ADM, IL15RA, MXI1, EGR2, DOCK9, MTA1, CBX4, RPRML, TGFBI, SF3A1,
BIRC6, DCTPP1, COL27A1, PCDHAC2, CEBPA, GET1, SHANK1, BRMS1L, PRMT2, ISL2, EPHA8, HES3, CACNA2D3, ZSWIM4, SRCIN1, CNPY1, BCL11B, NFATC2, ISLR2, MAPK11, ONECUT2, CAVIN3, EGR4, N4BP1, FEZF2,
YPEL4, AGAP2, CAMK2B, C8G, TDRD6, PRSS12, SNAI3, LIMCH1, FARSA, SOBP, ADAMTS2, ZNFX1, GDF10, PPM1L, COL2A1, GRIP1, DNAH8, HMBOX1, CSF1, POU4F2, CTH, DLGAP4, DLX4, HES5, TMEM151A,
NKX2-1, TCF7L2, IFT22, SLC52A3, THOC6, ZNF143, CCND2, RORA, IRF2, PDE3B, TSHZ1, SFRP5, HAS1, FREM2, COL14A1, IFT140, HHIP, KCNH6, GALR1, HOXA10, ZNF513, ARID2, ABCG4, ADAM30, HOXD9,
MSX1, OPRD1, CRHR2, SEMA6D, PTH1R, INSIG2, NTN5, CACNA1I, RYR2, SYNE1, RNF150, GREM1, LMX1A, PCDH7, CDH2, TGFBR2, RMDN2, FOXD1, SAMD5, RET, GABRA5, OSBPL6, TSPAN15, MRTFA, FOXK1,
RXFP3, THPO, ZNHIT3, FZD4, GDPD5, ELFN1, GALNT16, LARS2, CYP2W1, LAMA5, EFNA2, NEUROG1, PPP1R9B, CELSR3, SPSB4, NEBL, NKIRAS2, MTA3, MAP6, DMRTA1, CPNE7, SLC30A3, NTN4, SIM1, FAM193B,
NCAPG2, SLITRK2, SDK2, ZNRF4, BDNF, ZNF512B, ARSB, LFNG, EMC3, BHLHE23, CXXC4, HLF, NTN1, IRX6, CRLF1

Link: http://www.ncbi.nlm.nih.gov/gene/2146
